Organism: Homo sapiens
Source: Harmonizome dataset Pathway Commons Protein-Protein Interactions
Set type: interacting protein
Association: protein-protein associations from low-throughput or high-throughput protein-protein interaction data
Measurement: association by data aggregation

Genes (3):
- HNF1A (HNF1 homeobox A)
- SEMA4A (semaphorin 4A)
- UBQLN4 (ubiquilin 4)

Set: HAVCR1
hepatitis A virus cellular receptor 1. The protein encoded by this gene is a membrane receptor for both human hepatitis A virus (HHAV) and TIMD4. The encoded protein may be involved in the moderation of asthma and allergic diseases. The reference genome represents an allele that retains a MTTVP amino acid segment that confers protection against atopy in HHAV seropositive individuals. Alternative splicing of this gene results in multiple transcript variants. Related pseudogenes have been identified on chromosomes 4, 12 and 19. [provided by RefSeq, Apr 2015] (NCBI Entrez Gene Database, 26762)
Link: http://www.ncbi.nlm.nih.gov/gene/26762
